# detection of peptidoglycan

Organism: Homo sapiens
Source: Gene Ontology annotations
Aspect: biological process
Evidence codes: IEA electronic annotation

The series of events in which a peptidoglycan stimulus is received by a cell and converted into a molecular signal. Peptidoglycan is a bacterial cell wall macromolecule.

Genes annotated directly (1):
- TREM2 (triggering receptor expressed on myeloid cells 2): involved in, IEA

Further genes annotated to more specific terms (1):
NOD2

Identifier: GO:0032499
Parent terms: is a detection of molecule of bacterial origin; is a response to peptidoglycan
Child terms with annotated genes: detection of muramyl dipeptide (1)
